Organism: Homo sapiens
Source: Harmonizome dataset GO Biological Process Annotations 2025
Set type: biological process
Association: gene-biological process associations from curated gene annotations
Measurement: association by literature curation

Genes (7):
- ARL13A (ARF like GTPase 13A)
- WDR19 (WD repeat domain 19)
- RAB29 (RAB29, member RAS oncogene family)
- RABEP1 (rabaptin, RAB GTPase binding effector protein 1)
- ARL3 (ARF like GTPase 3)
- ARL13B (ARF like GTPase 13B)
- BBIP1 (BBSome interacting protein 1)

Set: protein localization to ciliary membrane
A process in which a protein is transported to, or maintained in, a location within a ciliary membrane. (Gene Ontology, GO_1903441)
Link: http://amigo.geneontology.org/amigo/term/GO:1903441
